Organism: Escherichia coli K-12 MG1655
Source: iModulonDB, dataset precise815
Method: independent component analysis of an RNA expression compendium
Expression variance explained: 0.97%

Member genes:
- caiF (b0034): DNA-binding transcriptional activator CaiF [Transcription]
- yagU (b0287): inner membrane protein that contributes to acid resistance [Function unknown]
- yahD (b0318): ankyrin repeat-containing protein YahD [Function unknown]
- yahN (b0328): putative amino acid exporter [Amino acid transport and metabolism]
- yahO (b0329): DUF1471 domain-containing protein YahO [Function unknown]
- iraP (b0382): anti-adaptor protein for sigma(S) stabilization [Translation, ribosomal structure and biogenesis]
- phoA (b0383): alkaline phosphatase [Inorganic ion transport and metabolism]
- ykiA (b0392): DUF2773 domain-containing protein YkiA [Function unknown]
- maa (b0459): maltose O-acetyltransferase [Function unknown]
- hha (b0460): hemolysin expression modulating protein [Transcription]
- ybcW (b0559): DLP12 prophage; protein YbcW
- ybcY (b0562): DLP12 prophage; putative SAM-dependent methyltransferase YbcY
- ybjG (b0841): undecaprenyl pyrophosphate phosphatase [Lipid transport and metabolism]
- mdfA (b0842): multidrug efflux pump MdfA/Na(+):H(+) antiporter/K(+):H(+) antiporter [Amino acid transport and metabolism]
- ybjL (b0847): putative transport protein YbjL [Inorganic ion transport and metabolism]
- ybjM (b0848): putative inner membrane protein [Function unknown]
- aqpZ (b0875): water channel AqpZ [Carbohydrate transport and metabolism]
- ycaN (b0900): putative LysR-type transcriptional regulator YcaN [Transcription]
- ycaK (b0901): putative NAD(P)H-dependent oxidoreductase YcaK [Function unknown]
- zapC (b0946): cell division protein ZapC [Cell cycle control, cell division, chromosome partitioning]
- gfcB (b0986): lipoprotein GfcB [Cell wall/membrane/envelope biogenesis]
- ymdA (b1044): uncharacterized protein YmdA
- yceI (b1056): protein YceI [Function unknown]
- yceJ (b1057): putative cytochrome b561 [Energy production and conversion]
- bluR (b1162): DNA-binding transcriptional repressor BluR [Transcription]
- bluF (b1163): blue light-responsive regulator of BluR [Signal transduction mechanisms]
- ymgD (b1171): PF16456 family protein YmgD [Function unknown]
- ymgG (b1172): PF13488 family protein YmgG [Function unknown]
- minE (b1174): Z-ring positioning protein MinE [Cell cycle control, cell division, chromosome partitioning]
- ycgJ (b1177): PF05666 family protein YcgJ [Function unknown]
- chaA (b1216): Na(+)/K(+):H(+) antiporter ChaA [Inorganic ion transport and metabolism]
- chaB (b1217): putative cation transport regulator ChaB [Transcription]
- kch (b1250): K(+) channel Kch [Inorganic ion transport and metabolism]
- ymiA (b4522): uncharacterized protein YmiA
- yciX (b4523): uncharacterized protein YciX
- mppA (b1329): murein tripeptide ABC transporter periplasmic binding protein [Amino acid transport and metabolism]
- ydcL (b1431): DUF3313 domain-containing lipoprotein YdcL [Cell wall/membrane/envelope biogenesis]
- dosP (b1489): oxygen-sensing c-di-GMP phosphodiesterase DosP [Signal transduction mechanisms]
- dosC (b1490): diguanylate cyclase DosC [Signal transduction mechanisms]
- blr (b4409): beta-lactam resistance protein
- cnu (b1625): H-NS- and StpA-binding protein [Transcription]
- ydgK (b1626): conserved inner membrane protein YdgK [Function unknown]
- ppsR (b1703): posphoenolpyruvate synthetase regulatory protein [Nucleotide transport and metabolism]
- ftnB (b1902): putative ferritin-like protein [Inorganic ion transport and metabolism]
- ftnA (b1905): ferritin iron storage protein [Inorganic ion transport and metabolism]
- yecF (b1915): DUF2594 domain-containing protein YecF [Function unknown]
- hprS (b1968): sensory histidine kinase HprS [Signal transduction mechanisms]
- hprR (b1969): DNA-binding transcriptional dual regulator HprR [Transcription]
- mepS (b2175): peptidoglycan DD-endopeptidase/peptidoglycan LD-carboxypeptidase [Cell wall/membrane/envelope biogenesis]
- nudI (b2251): pyrimidine deoxynucleotide diphosphatase NudI [Replication, recombination and repair]
- yfdK (b2354): CPS-53 (KpLE1) prophage; putative tail fiber assembly protein YfdK [Function unknown]
- yffB (b2471): putative reductase YffB [Inorganic ion transport and metabolism]
- yfiR (b2603): DUF4154 domain-containing protein YfiR [Function unknown]
- dgcN (b2604): diguanylate cyclase DgcN [Signal transduction mechanisms]
- yfiB (b2605): lipoprotein YfiB [Cell wall/membrane/envelope biogenesis]
- stpA (b2669): DNA-binding transcriptional repressor StpA with RNA chaperone activity [Transcription]
- iap (b2753): alkaline phosphatase isozyme conversion protein [Function unknown]
- casE (b2756): pre-CRISPR RNA endonuclease [Translation, ribosomal structure and biogenesis]
- yhcF (b3219): DUF1120 domain-containing protein YhcF [Cell motility]
- yhdV (b3267): lipoprotein YhdV [Function unknown]
- gadE (b3512): DNA-binding transcriptional activator GadE [Transcription]
- ccp (b3518): cytochrome c peroxidase [Energy production and conversion]
- yhjB (b3520): putative DNA-binding transcriptional regulator YhjB [Transcription]
- bcsA (b3533): cellulose synthase catalytic subunit [Cell wall/membrane/envelope biogenesis]
- bcsQ (b3534): cellulose biosynthesis protein [Cell cycle control, cell division, chromosome partitioning]
- yhjR (b3535): PF10945 family protein YhjR [Function unknown]
- bcsE (b3536): c-di-GMP-binding protein BcsE [Function unknown]
- bcsF (b3537): putative cellulose biosynthesis protein BcsF [Function unknown]
- bcsG (b3538): cellulose phosphoethanolamine transferase [Function unknown]
- wecH (b3561): O-acetyltransferase WecH [Function unknown]
- xylG (b3567): xylose ABC transporter ATP binding subunit [Carbohydrate transport and metabolism]
- pyrE (b3642): orotate phosphoribosyltransferase [Nucleotide transport and metabolism]
- nlpA (b3661): lipoprotein-28 [Cell wall/membrane/envelope biogenesis]
- yicS (b4555): uncharacterized protein YicS
- yihG (b3862): putative acyltransferase YihG [Lipid transport and metabolism]
- yiiS (b3922): DUF406 domain-containing protein YiiS [Function unknown]
- uspD (b3923): universal stress protein D [Signal transduction mechanisms]
- cadC (b4133): DNA-binding transcriptional activator CadC [Transcription]
- yjfL (b4184): conserved inner membrane protein YjfL [Function unknown]
- yjhZ (b4657): KpLE2 phage-like element; putative acetyltransferase YjhZ [Translation, ribosomal structure and biogenesis]
- yjiT (b4342): putative uncharacterized protein YjiT [Cell cycle control, cell division, chromosome partitioning]

iModulon: Membrane-1 iModulon
Category: Membrane Homeostasis
